ZNF619 (Homo sapiens): relations recorded in curated interaction databases

ZNF619 interacts with APP (IntAct) [PMID 31413325, 35914814]; TULP3 (IntAct/BioGRID) [PMID 23414517].